PMC3564263-msb201265-s7.xls-Down-regulated genes-Nucleic Acid Metabolism
Homo sapiens, Enrichr library Rummagene signatures

Study: PMC3564263
Set type: gene sets mined from supplementary tables of open-access papers
Resource: https://rummagene.com/

Labelled down (158):
ADAT2, ADCY9, AEBP2, ALS2, ARID1A, ASH2L, ATF4, ATP5F1D, ATP6V1C1, ATP6V1G1, BUB3, CBX3, CCNC, CDX2, CHERP, CHM, CNOT2, CNOT6, CPEB2, CREB3, CRIP2, CXXC1, DDX28, DDX49, DFFB,
DNMT3A, DNMT3B, DYNC1LI2, EFTUD2, EIF4A1, ELOA, ELOC, EXOSC9, FBXL20, FOXE1, FOXN2, FUBP3, GATA6, GATAD2A, GTF2E1, H1-2, H1-4, H2AC25, HAT1, HDGF, HDGFL2, HELZ, HINT3, HIRA, HMGA2,
HMGB1, HNRNPA2B1, IGF2BP1, JADE1, JARID2, JDP2, KLF2, KLF5, KLF9, L3MBTL2, LATS2, LDB1, LIG3, MED17, MLLT10, MRPL39, MSC, MSH2, MTF2, NCAPD3, NCBP1, NCOA3, NME1, NR2C2, OVOL1,
PARP1, PARP2, PCBD2, PCBP1, PEX1, PIM1, PKNOX1, PNPT1, POLR1H, POLR2I, POLR2J, POLR2J2, POLR2J3, POU2F3, POU5F1, POU5F1B, PPA2, PPP1CC, PPT2, PRPSAP2, PRRC2A, PTBP1, PUM1, R3HDM2, RAD23A,
RAD23B, RAD54B, RAN, RAP1A, RARG, RBM14, RBM14-RBM4, RBM39, RBM47, RCC2, RFX1, RNASEH2A, RPL8, RPP21, RREB1, RSF1, SATB1, SCAP, SET, SETSIP, SF3B1, SIRT6, SLC25A36, SMARCAD1, SMARCD1,
SNRPN, SNURF, SP1, SS18, SYNCRIP, TBX20, TBX3, TCF3, TEAD1, TEAD4, THRA, TLE3, TLE4, TOP1, TOP3A, TP53, TRA2A, TRIM24, TRIM28, UCK2, USP1, USP48, USP7, VPS72, VRK1,
WDR36, WWTR1, XPOT, YEATS2, ZBTB40, ZFP91, ZFPL1, ZNHIT1
